TORC2 signaling
Sus scrofa, Gene Ontology annotations

A series of intracellular molecular signals mediated by TORC2; TOR (rapamycin-insensitive companion of TOR) in complex with at least Rictor (regulatory-associated protein of TOR), or orthologs of, and other signaling components.

Identifier: GO:0038203
Synonyms: TORC2 signal transduction
Parent terms: is a TOR signaling
Aspect: biological process
Evidence codes: IBA biological aspect of ancestor; IEA electronic annotation

Genes annotated directly (7):
- SYAP1 (synapse associated protein 1): involved in, IBA; IEA
- MAPKAP1 (MAPK associated protein 1): involved in, IBA; IEA
- PINK1 (PTEN induced kinase 1): involved in, IEA
- PRR5 (proline rich 5): involved in, IBA
- MTOR (mechanistic target of rapamycin kinase): involved in, IBA; IEA
- MLST8 (MTOR associated protein, LST8 homolog): involved in, IEA
- SESN3 (sestrin 3): involved in, IEA
